Disease: neuronal ceroid lipofuscinosis 15
Species: Homo sapiens
Database: GenCC gene-disease validity submissions
Identifier: MONDO:0030947

Genes (1):
- CLCN6 (Cl-/H+ antiporter 6): limited (autosomal dominant, Ambry Genetics); moderate (autosomal dominant, ClinGen) PMID:33217309 PMID:33590434; strong (autosomal dominant, Labcorp Genetics (formerly Invitae)) PMID:28135719 PMID:33217309; strong (autosomal dominant, G2P) PMID:28074849 PMID:29667327; 1 more
